Phenotype: Pancreatic dysplasia
Species: Homo sapiens
Database: Human Phenotype Ontology gene annotations
Description: The presence of developmental dysplasia of the pancreas.
Identifier: HP:0005232
Parent terms: is a Abnormal pancreas morphology

Genes with this phenotype in their diseases (2):
- NPHP3 (nephrocystin 3): Renal-hepatic-pancreatic dysplasia (ORPHA:294415, frequent)
- NEK8 (NIMA related kinase 8): Renal-hepatic-pancreatic dysplasia (ORPHA:294415, frequent)
